ankyrin binding (GO:0030506)
Homo sapiens, miEAA, GO Annotations indirect mature

microRNAs (270):
hsa-let-7a-5p, hsa-let-7e-5p, hsa-miR-1-3p, hsa-miR-105-5p, hsa-miR-1182, hsa-miR-122-5p, hsa-miR-1224-3p, hsa-miR-1233-3p, hsa-miR-1238-3p, hsa-miR-124-3p, hsa-miR-1244, hsa-miR-1266-5p, hsa-miR-1267, hsa-miR-127-5p, hsa-miR-1271-3p, hsa-miR-1277-5p, hsa-miR-129-5p, hsa-miR-1293, hsa-miR-1297, hsa-miR-1301-3p, hsa-miR-1305, hsa-miR-1306-5p, hsa-miR-130b-5p, hsa-miR-1323, hsa-miR-136-5p,
hsa-miR-138-5p, hsa-miR-143-5p, hsa-miR-145-5p, hsa-miR-146a-3p, hsa-miR-148b-3p, hsa-miR-155-5p, hsa-miR-16-5p, hsa-miR-1825, hsa-miR-1827, hsa-miR-185-5p, hsa-miR-1909-3p, hsa-miR-190a-3p, hsa-miR-1911-3p, hsa-miR-1914-5p, hsa-miR-192-5p, hsa-miR-193b-3p, hsa-miR-193b-5p, hsa-miR-195-5p, hsa-miR-197-3p, hsa-miR-199a-5p, hsa-miR-199b-5p, hsa-miR-200c-5p, hsa-miR-203a-3p, hsa-miR-204-5p, hsa-miR-215-5p,
hsa-miR-221-5p, hsa-miR-224-5p, hsa-miR-23a-3p, hsa-miR-25-3p, hsa-miR-2682-5p, hsa-miR-26a-5p, hsa-miR-26b-5p, hsa-miR-30a-3p, hsa-miR-30a-5p, hsa-miR-30c-5p, hsa-miR-30d-3p, hsa-miR-30e-3p, hsa-miR-3135a, hsa-miR-3135b, hsa-miR-3148, hsa-miR-3150b-3p, hsa-miR-3151-5p, hsa-miR-3160-3p, hsa-miR-3161, hsa-miR-3174, hsa-miR-3183, hsa-miR-3187-3p, hsa-miR-3198, hsa-miR-323a-5p, hsa-miR-328-5p,
hsa-miR-329-3p, hsa-miR-331-3p, hsa-miR-335-5p, hsa-miR-339-5p, hsa-miR-340-5p, hsa-miR-34a-5p, hsa-miR-34b-5p, hsa-miR-34c-5p, hsa-miR-3606-3p, hsa-miR-3612, hsa-miR-362-3p, hsa-miR-3622a-5p, hsa-miR-363-5p, hsa-miR-3652, hsa-miR-3659, hsa-miR-3663-5p, hsa-miR-3664-3p, hsa-miR-367-5p, hsa-miR-3672, hsa-miR-371a-5p, hsa-miR-371b-5p, hsa-miR-372-5p, hsa-miR-373-5p, hsa-miR-375-3p, hsa-miR-378a-5p,
hsa-miR-3924, hsa-miR-3941, hsa-miR-3942-3p, hsa-miR-3978, hsa-miR-410-3p, hsa-miR-421, hsa-miR-423-3p, hsa-miR-4257, hsa-miR-4279, hsa-miR-4282, hsa-miR-4309, hsa-miR-4421, hsa-miR-4423-3p, hsa-miR-4423-5p, hsa-miR-4430, hsa-miR-4433a-3p, hsa-miR-4433b-3p, hsa-miR-4435, hsa-miR-4443, hsa-miR-4447, hsa-miR-4454, hsa-miR-4464, hsa-miR-4465, hsa-miR-4472, hsa-miR-4483,
hsa-miR-4487, hsa-miR-4494, hsa-miR-449c-5p, hsa-miR-4514, hsa-miR-4518, hsa-miR-4524a-3p, hsa-miR-4524b-3p, hsa-miR-454-3p, hsa-miR-4642, hsa-miR-4643, hsa-miR-4645-5p, hsa-miR-4651, hsa-miR-4653-3p, hsa-miR-4658, hsa-miR-466, hsa-miR-4668-3p, hsa-miR-4673, hsa-miR-4683, hsa-miR-4691-3p, hsa-miR-4692, hsa-miR-4699-3p, hsa-miR-4701-5p, hsa-miR-4716-5p, hsa-miR-4720-5p, hsa-miR-4722-5p,
hsa-miR-4723-3p, hsa-miR-4733-3p, hsa-miR-4748, hsa-miR-4753-3p, hsa-miR-4755-3p, hsa-miR-4766-5p, hsa-miR-4768-3p, hsa-miR-4775, hsa-miR-4781-3p, hsa-miR-4784, hsa-miR-4786-3p, hsa-miR-4789-3p, hsa-miR-4789-5p, hsa-miR-4799-3p, hsa-miR-491-5p, hsa-miR-494-3p, hsa-miR-499b-5p, hsa-miR-500a-5p, hsa-miR-501-5p, hsa-miR-5011-5p, hsa-miR-504-3p, hsa-miR-507, hsa-miR-512-3p, hsa-miR-513a-3p, hsa-miR-513c-3p,
hsa-miR-518a-5p, hsa-miR-5193, hsa-miR-5197-5p, hsa-miR-527, hsa-miR-544a, hsa-miR-548au-3p, hsa-miR-548s, hsa-miR-550a-3-5p, hsa-miR-550a-5p, hsa-miR-550b-2-5p, hsa-miR-557, hsa-miR-558, hsa-miR-5582-5p, hsa-miR-5588-5p, hsa-miR-5693, hsa-miR-5698, hsa-miR-5699-3p, hsa-miR-574-5p, hsa-miR-580-5p, hsa-miR-588, hsa-miR-589-3p, hsa-miR-590-3p, hsa-miR-599, hsa-miR-603, hsa-miR-608,
hsa-miR-6124, hsa-miR-6131, hsa-miR-615-3p, hsa-miR-616-5p, hsa-miR-6499-3p, hsa-miR-650, hsa-miR-6501-5p, hsa-miR-6505-3p, hsa-miR-6513-3p, hsa-miR-660-3p, hsa-miR-670-3p, hsa-miR-6722-3p, hsa-miR-6727-3p, hsa-miR-6740-3p, hsa-miR-6742-5p, hsa-miR-6745, hsa-miR-6748-3p, hsa-miR-6749-3p, hsa-miR-6752-5p, hsa-miR-676-5p, hsa-miR-6769b-3p, hsa-miR-6779-3p, hsa-miR-6782-5p, hsa-miR-6790-3p, hsa-miR-6790-5p,
hsa-miR-6795-5p, hsa-miR-6796-5p, hsa-miR-6804-5p, hsa-miR-6808-5p, hsa-miR-6812-3p, hsa-miR-6821-3p, hsa-miR-6822-3p, hsa-miR-6835-3p, hsa-miR-6842-5p, hsa-miR-6843-3p, hsa-miR-6845-3p, hsa-miR-6847-5p, hsa-miR-6848-3p, hsa-miR-6854-5p, hsa-miR-6864-3p, hsa-miR-6880-5p, hsa-miR-6885-5p, hsa-miR-6887-5p, hsa-miR-6888-5p, hsa-miR-6889-3p, hsa-miR-6893-5p, hsa-miR-7-5p, hsa-miR-708-5p, hsa-miR-7109-5p, hsa-miR-7110-5p,
hsa-miR-7111-3p, hsa-miR-7113-3p, hsa-miR-744-3p, hsa-miR-760, hsa-miR-769-3p, hsa-miR-7843-3p, hsa-miR-7847-3p, hsa-miR-7853-5p, hsa-miR-802, hsa-miR-8055, hsa-miR-8057, hsa-miR-8073, hsa-miR-8485, hsa-miR-875-3p, hsa-miR-888-5p, hsa-miR-9-3p, hsa-miR-9-5p, hsa-miR-92a-3p, hsa-miR-93-5p, hsa-miR-940
